# arachidonate secretion

Organism: Canis lupus familiaris
Source: Gene Ontology annotations
Aspect: biological process
Evidence codes: IEA electronic annotation

The controlled release of arachidonic acid from a cell or a tissue.

Genes annotated directly: involved in, IEA (16):
PLA2G12A, DRD2, PLA2G10, PLA2G2D, ACE, DRD3, PLA2G5, PLA2G2E, DRD4, PLA2G3, PLA2G2C, PLA2G12B, NMUR2, PLA2G2F, PROCA1, PLA2G1B

Identifier: GO:0050482
Synonyms: arachidonic acid secretion
Parent terms: is a icosanoid secretion; is a arachidonate transport
